# L3MBTL2 (L3MBTL histone methyl-lysine binding protein 2)

Organism: Homo sapiens
Source: RegNetwork

Targets (3):
- STAM2 (signal transducing adaptor molecule 2)
- MEAF6 (MYST/Esa1 associated factor 6)
- PHF10 (PHD finger protein 10)
